negative regulation of monoatomic ion transport
Xenopus tropicalis, Gene Ontology annotations

Any process that stops, prevents, or reduces the frequency, rate or extent of the directed movement of charged atoms or small charged molecules into, out of or within a cell, or between cells, by means of some agent such as a transporter or pore.

Identifier: GO:0043271
Synonyms: down regulation of ion transport; down-regulation of ion transport; downregulation of ion transport
Parent terms: is a regulation of monoatomic ion transport; is a negative regulation of transport
Regulates: negatively regulates monoatomic ion transport
Child terms with annotated genes: negative regulation of sodium ion transport (6); negative regulation of monoatomic ion transmembrane transport (3); negative regulation of potassium ion transport (1); negative regulation of calcium ion transport (2)
Aspect: biological process
Evidence codes: IEA electronic annotation

Genes annotated directly (1):
- nos1 (nitric oxide synthase 1): acts upstream of or within, IEA

Further genes annotated to more specific terms (9):
wnk2, kcnrg, wnk4, fmr1, wnk3, wnk1, nedd4l, commd1, pln
